Organism: Danio rerio
Source: FishEnrichr library GO Biological Process 2018
Set type: genes annotated to a Gene Ontology biological process

Genes (17):
bcar1 rictora rhobtb2b rictorb rac3b cass4 rhobtb1 nedd9 rhobtb2a efs parvab parvaa parvb mink1 parvg si:dkey-263f15 rac3a

Gene set: actin cytoskeleton reorganization (GO:0031532)
